Kinome_2744
Homo sapiens, DSigDB

Evidence: kinase inhibitor profiling, Roche panel

Targets (1):
- PRKD3 (protein kinase D3): Ki 10.0 nM
